PMC4893630-srep27357-s5.xls-IP Up Regulated B2-Unnamed 8
Homo sapiens, Enrichr library Rummagene signatures

Study: PMC4893630
Set type: gene sets mined from supplementary tables of open-access papers
Resource: https://rummagene.com/

Labelled up (33):
TACR2, PRSS36, FRAS1, CHIT1, MLH3, GNRH1, ABCC6, TBX6, GRM1, LAMA3, PXDN, POU3F4, PIP5KL1, ABCC4, FN1, DCDC2, SSTR2, B4GALT3, PIK3CD, ADAMTS9, SEC14L4, NPTXR, CCKAR, PKD1, MBTD1,
SLC35A3, UCK1, POFUT4, TRPM6, IL1RAPL2, PPARG, CTSF, RYR3
